Organism: Danio rerio
Source: Gene Ontology annotations
Aspect: biological process
Evidence codes: IBA biological aspect of ancestor

Genes annotated directly: involved in, IBA (4):
dennd3a, dennd3b, dennd4a, dennd4c

GO term: regulation of Rab protein signal transduction
Any process that modulates the frequency, rate or extent of Rab protein signal transduction.
Identifier: GO:0032483
Parent terms: is a regulation of small GTPase mediated signal transduction
Regulates: regulates Rab protein signal transduction
